Disease: Angiomatous Meningioma
Species: Homo sapiens
Database: DisGeNET, all sources
UMLS: C0334608
Class: Neoplastic Process

Score 0.3 or more (12):
AKT1, ALAD, CST3, CSTB, CTSL, HES1, NF2, PGR, PTEN, SMO, MLLT10, BAP1

Score below 0.1, mostly text-mined (6):
VEGFA, NRP1, CA9, KDR, SMARCE1, UBE2D1
